# TG(20:1(11Z)/18:4(6Z,9Z,12Z,15Z)/20:3(5Z,8Z,11Z))

Organism: Homo sapiens
Source: Harmonizome dataset HMDB Metabolites of Enzymes
Set type: metabolite
Association: protein-metabolite associations by manual literature curation
Measurement: association by literature curation

Genes (34):
PNPLA4, PLB1, P4HB, MTTP, LIPA, APOA4, LIPE, CPT1B, APOC3, PNPLA3, MOGAT1, CES1, LIPG, LIPF, PNLIPRP1, CEL, CD36, CPT2, CPT1A, APOA1, APOA5, APOB, DGAT2, DGAT1, MOGAT2,
APOE, MGLL, SLC27A1, CETP, LPL, PNLIPRP2, LIPC, PNLIP, MOGAT3

Link: http://www.hmdb.ca/metabolites/HMDB50757
